local
Homo sapiens, Harmonizome dataset GeneRIF Biological Term Annotations

Set type: biological term
Association: gene-biological term associations from literature-supported statements describing functions of genes
Measurement: association by literature curation

Genes (648):
SELENOP, AGO2, SCARB1, STAT3, TP53BP1, FGF2, GJA1, FLT1, GHRL, LCK, THBD, SAA1, LEPR, IRF2, PTH, MPO, IL13RA1, BIRC5, EIF5A, PI4KA, FGF23, CRP, DEFB1, LIMA1, PML,
FURIN, RYR2, CAPN2, TRPM8, IFNA1, TGFB3, RB1, MTNR1B, VDR, ENTPD1, FGF1, SOST, NPPA, CCL19, ACKR1, PRF1, APP, ADAMTS13, ORAI1, TSLP, HSD11B2, SLC6A4, CTCF, STARD3, SDC1,
TSFM, GH1, STS, SERPINB5, IL15, STMN1, DNMBP, APOE, HPGD, SRPK1, DGKZ, MOV10, PRKN, PDGFD, NFKB1, PDGFRB, RUNX2, DLL4, HDAC6, SUV39H1, TNFAIP6, HPSE, GNB3, GRK2, LPA,
CCNB1, CXCL12, ACTA2, ADCY6, BMPR1A, CTTN, CXCR4, MAP3K8, IGFBP3, APOC2, BCL11B, TG, TRPC5, TNF, NR5A1, ERG, IL13, USP5, BGLAP, OGG1, PPP1R1B, KIT, HLA-G, ADRA2C, UCN,
IL6R, ICOS, F5, CDKN1A, MELTF, PTX3, PATJ, MDC1, MPRIP, MLH1, RAD9A, H2AZ1, EDNRB, HNRNPD, PADI2, PI3, SOD2, WASF2, CRISP3, TYMP, BTC, ATM, SSBP1, CKS1B, SAA2,
FMR1, UCP3, CD69, DEFB4A, ZEB2, DLEC1, PAPPA, SLC16A2, LEP, SELE, ADCYAP1R1, ACE, CD3E, SPP1, PLEKHG6, INPP5D, PRTN3, DPP4, PPP3CA, UCN3, IFNG, ALPP, FN1, CEACAM5, HMGB1,
RLN1, RELN, CYP27B1, MYB, FYN, FADD, CCL24, INHBB, TRPM7, ST14, CPB2, TNFRSF1A, MGP, IL1B, ESRRA, BID, RHOA, SRSF1, CTSD, MYH9, CX3CL1, CRYGD, CD70, CDKN2A, CD14,
INS, ESR2, INHBA, ADCYAP1, TP53, MIR221, CFH, ARHGAP24, CA9, CD4, CCL11, TRPA1, CAD, TAC1, FBN1, PDCD1LG2, PLA2G7, PRNP, TLR9, EZH2, SASS6, TFPI, CFL1, CGB3, IL6,
MIR612, ENG, CDH2, FHIT, CEBPA, IL33, IGHE, CLASP1, SCN5A, RARA, UGT2B17, MMP1, HAMP, HTOR, HFE, NOS2, ERBB2, S100A9, BDNF, SLC1A5, SPEN, ADIPOQ, TFRC, HLA-B, ALB,
PTPRC, MIF, BTLA, MDK, LTA, CACNA1C, VHL, VCAN, HMGA1, XRCC6, PLAUR, PDGFRA, TWIST1, NME4, CD1D, CCK, CD24, TARDBP, PRKCZ, P2RY12, ANXA7, RBM3, CXCL16, USP14, AKR1C1,
PABPC1, OLR1, MIR222, MIR142, CXCR1, AGT, HLA-DMA, BCL2, VTCN1, ABCC11, PDPN, PPBP, SLC2A4, NDRG1, CFHR3, KEL, GLB1, MIR195, SP3, CCL2, SGPL1, HSPG2, SPINK1, LMNA, PTGES,
TNFRSF11A, GNRH2, RET, MIR137, CDH1, IAPP, TP63, VRK1, LMNB1, SLC6A15, AGTR1, BSG, ADM, CD200, CHGA, ITGB3, TFPI2, PELP1, XPO1, ITGAV, IL7, SFPQ, INPPL1, MAP1LC3A, HLA-DRA,
MSH2, TLR2, DSG3, IL17A, NRP1, ERBB4, TIMP2, ZEB1, MTOR, CFTR, KRAS, RNASE3, AR, IRAK3, SLPI, BMP2, BMP6, MVP, YBX1, SLC22A5, CLASP2, ABCG2, EGFR, AGXT, TNFSF13,
CETN2, ITGB6, CCL17, TGFB1, TSHR, PLA2G10, ITGA5, RNF8, ITGB2, PTGS2, FOXP3, EZR, KMT5A, PTPN2, IL3, LIF, MPZ, HEXD, PPP3CB, MBL2, HMOX2, SPRR3, TRPV1, VEGFA, CD46,
RAN, TRA, CLDN1, ETS1, TRH, EPCAM, ICOSLG, PIK3CG, MIR126, AGTR2, ST6GAL1, GFM1, F3, MAPK8, REN, NPY1R, TF, RCAN1, SERPINA1, HSD11B1, EDN1, IL22RA1, IL18, CMA1, MAPK14,
ST3GAL3, TNFRSF8, DAO, CASP3, UGT2B15, MIR494, DIO2, PGF, PTGER4P3, RBP4, DACH1, PTEN, APCS, ASAP1, SERPING1, TNFSF11, PGR, F2, PPARG, DEFA1B, CAPN1, CCN2, TERT, A2M, CAPN10,
SERPINF1, SLC2A5, PLAU, IL4, IGFBP1, BTK, U2AF2, VRK2, RFX1, COL2A1, TIMP3, SERPINA5, TRG, CAMP, CCL18, NAMPT, TRB, ITGB1, ANGPTL6, NEWENTRY, ATP2A2, PDCD1, TNFSF12, H3-4, MMP2,
CYP26B1, TRPV6, CD163, CSF1, IL10, AIF1, PECAM1, KIF22, MYO10, PTP4A3, TNFSF13B, PNMT, CD151, CCND1, NOS3, HMOX1, SERPINE1, HIF1A, IGFBP4, PIKFYVE, CALCA, RETN, ADRB2, PPP2R5C, ENO2,
VDAC2, CCL5, PDE10A, GNPTG, IDO1, IRF1, POLI, ZAP70, VEGFC, CXCR3, DIO1, SP1, ITPR2, ACE2, RAD51, RNF6, ATG16L1, PEPD, CTLA4, C1QBP, MMP7, VWF, CYP19A1, TMEM43, HMGB2,
MKI67, ANGPT2, HEXB, MSH6, CFHR1, CDKN1B, CTNNB1, NT5E, REG4, TRPC1, RHOD, ALDH2, BRAF, CSF2, SCGB3A2, SS18, PRLR, DNM1, PTGER3, PIK3R1, HDAC1, DNMT1, TLR3, NOS1, ANK3,
LYZ, PGLYRP2, PTHLH, BMPER, NPY, AVP, KEAP1, NPM1, BCL2L11, SOD1, TNFSF10, TGFBR2, MYRIP, GSTA1, CR1, CSK, MMP26, ITGA6, CBS, CDC42, CDC25B, NBN, TAF15, CD40LG, TEC,
CX3CR1, ANG, DMP1, CSF3, TLR4, SMN1, ATP7B, CD44, IGF1R, LBP, IL24, THBS1, PRDX5, CCR1, PLP1, IGF2, CRHR1, COMT, TNFRSF25, MYC, SRD5A1, SKP2, HSD17B14, TNFRSF11B, PLD2,
PDE4A, SNCA, IL5, ATP2C1, ECE1, NOX1, FXN, PPARGC1A, IL1R1, LDHA, CCL3, CXCL8, VGF, IFNB1, MAPT, ARF1, WEE1, ADD1, DDR2, LALBA, STX4, ITGA2B, ITGAL, MIRLET7B, SMARCA4,
FSTL3, GNRHR, ATP2B4, PDE8A, PROM1, GJB2, ADGRE5, CHRNA7, STAT1, ESR1, MMP3, BCHE, F7, C5AR1, IL2, OXT, CDT1, MMP14, CD274, DIO3, CXCL10, HP, SLC5A1, HPX, IL4R,
KISS1, CCL20, EBI3, LIMK1, GATA6, AURKB, CYP24A1, INSR, APC, IGF1, UNG, AMOT, TNC, IL1RN, CNR1, GCH1, PLAT, ANGPT1, DLC1, NOD2, IL1A, IQSEC1, AREG, PYCARD, BAIAP2,
ICAM1, NOG, GRN, GATM, DRD2, EMILIN1, IL16, HBEGF, COL1A1, HIRA, MMP9, PRKCI, EEA1, TYK2, CD81, NOLC1, ALDH3A1, CD200R1, ENAM, GPER1, KDR, KCNJ10, TEK
